resistance to chemicals: decreased (cadmium sulfate)
Nakaseomyces glabratus CBS 138, Candida Genome Database phenotype annotations

Parent terms: is a resistance to chemicals: decreased

Genes whose perturbation gives this phenotype (1):
- GSH2 (glutathione synthase): null, classical genetics, up to 30 uM CdSO4 PMID:23455613
